Organism: Candida albicans SC5314
Source: Gene Ontology annotations
Aspect: biological process
Evidence codes: IBA biological aspect of ancestor

Genes annotated directly (1):
- CSM1: involved in, IBA

Further genes annotated to more specific terms (1):
PDS5

GO term: meiotic sister chromatid segregation
The cell cycle process in which sister chromatids are organized and then physically separated and randomly apportioned to two sets during the second division of the meiotic cell cycle.
Identifier: GO:0045144
Synonyms: meiosis II, chromosome segregation
Parent terms: is a sister chromatid segregation; is a meiotic chromosome segregation; is a chromosome organization involved in meiotic cell cycle; part of meiosis II
Child terms with annotated genes: meiotic metaphase II chromosome alignment (1)
